Organism: Saccharomyces cerevisiae S288C
Source: Saccharomyces Genome Database phenotype annotations

Genes whose perturbation gives this phenotype (2):
- ISN1 (IMP 5'-nucleotidase): null, classical genetics PMID:20087341
- ADK1 (adenylate kinase ADK1): null, classical genetics PMID:18433446

Phenotype: chemical compound accumulation: increased (IMP)
Parent terms: is a chemical compound accumulation: increased
